UTP-monosaccharide-1-phosphate uridylyltransferase activity
Gallus gallus, Gene Ontology annotations

Catalysis of the reaction: UTP + a monosaccharide 1-phosphate = diphosphate + UDP-monosaccharide.

Identifier: GO:0051748
Synonyms: UDP-monosaccharide diphosphorylase activity; UDP-monosaccharide pyrophosphorylase activity
Parent terms: is a uridylyltransferase activity
Child terms with annotated genes: UTP:glucose-1-phosphate uridylyltransferase activity (1)
Aspect: molecular function
Evidence codes: IEA electronic annotation

Genes annotated directly (1):
- UGP2 (UDP-glucose pyrophosphorylase 2): enables, IEA
